chylomicron remodeling (GO:0034371)
Mus musculus, miEAA, GO Annotations indirect mature

microRNAs (19):
- mmu-miR-302d-3p
- mmu-miR-291a-3p
- mmu-miR-467b-5p
- mmu-miR-1894-5p
- mmu-miR-29a-3p
- mmu-miR-294-3p
- mmu-miR-3110-5p
- mmu-miR-1896
- mmu-miR-343
- mmu-miR-302a-3p
- mmu-miR-129-5p
- mmu-miR-105
- mmu-miR-207
- mmu-miR-5125
- mmu-miR-302b-3p
- mmu-miR-1938
- mmu-miR-295-3p
- mmu-miR-712-5p
- mmu-miR-546
